Organism: Mus musculus
Source: RegNetwork

Targets (46):
- Id1 (inhibitor of DNA binding 1, HLH protein)
- Smad5 (SMAD family member 5)
- Ube2d1 (ubiquitin-conjugating enzyme E2D 1)
- Smad4 (SMAD family member 4)
- Klf10 (Kruppel-like transcription factor 10)
- Smarcd3 (SWI/SNF related BAF chromatin remodeling complex subunit D3)
- Btg2 (BTG anti-proliferation factor 2)
- Prdm16 (PR domain containing 16)
- Kat2b (K(lysine) acetyltransferase 2B)
- Pex6 (peroxisomal biogenesis factor 6)
- Ddx5 (DEAD box helicase 5)
- Mapk3 (mitogen-activated protein kinase 3)
- Bmpr1a (bone morphogenetic protein receptor, type 1A)
- Smad6 (SMAD family member 6)
- Mnotch (modifier of Notch)
- Bmpr2 (bone morphogenetic protein receptor type 2)
- Runx2 (runt related transcription factor 2)
- Smad9 (SMAD family member 9)
- Bach1 (BTB and CNC homology 1, basic leucine zipper transcription factor 1)
- Sf3b2 (splicing factor 3b, subunit 2)
- Id4 (inhibitor of DNA binding 4)
- Psmc3 (proteasome (prosome, macropain) 26S subunit, ATPase 3)
- Mapk1 (mitogen-activated protein kinase 1)
- Suv39h2 (suppressor of variegation 3-9 2)
- Id3 (inhibitor of DNA binding 3)
- Myod1 (myogenic differentiation 1)
- Mxi1 (MAX interactor 1, dimerization protein)
- Smurf1 (SMAD specific E3 ubiquitin protein ligase 1)
- Bmpr1b (bone morphogenetic protein receptor, type 1B)
- Id2 (inhibitor of DNA binding 2)
- Gjb6 (gap junction protein, beta 6)
- Hoxa13 (homeobox A13)
- Arid1a (AT-rich interaction domain 1A)
- Col5a1 (collagen, type V, alpha 1)
- Eif4enif1 (eukaryotic translation initiation factor 4E nuclear import factor 1)
- Zeb2 (zinc finger E-box binding homeobox 2)
- Zmym2 (zinc finger, MYM-type 2)
- Zfp128 (zinc finger protein 128)
- Zfyve16 (zinc finger, FYVE domain containing 16)
- Gata4 (GATA binding protein 4)
- Col3a1 (collagen, type III, alpha 1)
- Smad7 (SMAD family member 7)
- Ski (ski proto-oncogene)
- Ercc3 (excision repair cross-complementing rodent repair deficiency, complementation group 3)
- Mecom (MDS1 and EVI1 complex locus)
- Hoxd13 (homeobox D13)

Regulator: Smad1 (SMAD family member 1)
